Organism: Homo sapiens
Source: Rat Genome Database disease ontology annotations
Evidence codes: IAGP association of genotype and phenotype

Genes annotated directly (1):
- CAMK2G (calcium/calmodulin dependent protein kinase II gamma): IAGP from ClinVar; IAGP from OMIM; IAGP from ClinVar PMID:25741868

Disease: autosomal dominant intellectual developmental disorder 59
An autosomal dominant intellectual developmental disorder that has material basis in heterozygous mutation in the CAMK2G gene on chromosome 10q22.
Identifier: DOID:0061033
Synonyms: autosomal dominant mental retardation 59; intellectual developmental disorder 59; MRD59
Parent terms: is a autosomal dominant intellectual developmental disorder
